Signature: Viral_Schlecht07_38genes
Species: Homo sapiens
Database: GeneSigDB
Description: Table 3a. List of named genes that are differentially expressed (with higher expression) genes in HPV16+ and HPV16? primary HNSCC tumours in never-smokers ?Fold change expressed as absolute difference in expression ratios (inverse log scale) between HPV+ and HPV? tumours. ? Genes also detected in the analysis of HPV+ and HPV? smokers. ? Genes specific to HPV+ oral and pharyngeal tumours in never-smokers. ? Genes also detected in the analysis of HPV16-E6-expressing tumours.
Tissue: Viral
Study organism: Human
Platform: Custom cDNA Array
Source paper: PMID 17893858, Table3a1

Genes (30):
- DENND5B (DENN domain containing 5B)
- RBBP8 (RB binding protein 8, endonuclease)
- MRAP2 (melanocortin 2 receptor accessory protein 2)
- GNS (glucosamine (N-acetyl)-6-sulfatase)
- RFC4 (replication factor C subunit 4)
- TFDP2 (transcription factor Dp-2)
- ATP2C1 (ATPase secretory pathway Ca2+ transporting 1)
- CDKN2C (cyclin dependent kinase inhibitor 2C)
- NCAPG2 (non-SMC condensin II complex subunit G2)
- GBE1 (1,4-alpha-glucan branching enzyme 1)
- TSHZ2 (teashirt zinc finger homeobox 2)
- MCM2 (minichromosome maintenance complex component 2)
- PILRB (paired immunoglobin like type 2 receptor beta)
- NEURL1B (neuralized E3 ubiquitin protein ligase 1B)
- ALDOC (aldolase, fructose-bisphosphate C)
- SYCP2 (synaptonemal complex protein 2)
- IMPACT (impact RWD domain protein)
- ELP5 (elongator acetyltransferase complex subunit 5)
- CDC7 (cell division cycle 7)
- PIMREG (PICALM interacting mitotic regulator)
- CBS (cystathionine beta-synthase)
- MAP9 (microtubule associated protein 9)
- LEMD1 (LEM domain containing 1)
- FAXC (failed axon connections homolog, metaxin like GST domain containing)
- PSIP1 (PC4 and SRSF1 interacting protein 1)
- METTL4 (methyltransferase 4, N6-adenosine)
- EMILIN3 (elastin microfibril interfacer 3)
- PRKY (protein kinase Y-linked (pseudogene))
- LYPD6 (LY6/PLAUR domain containing 6)
- STAG3 (STAG3 cohesin complex component)
